Gene set: PMC5503208 F2
Species: Homo sapiens
Database: Enrichr library PFOCR Pathways 2023
Study: PMC5503208
Set type: genes read from a pathway figure of a published paper
Resource: https://pfocr.wikipathways.org/

Genes (9):
ACSL3, ACSL5, CIDEB, FAS, LPCAT2, MAG, MGAT2, PLIN2, PLIN3
